Gene set: H3K4me3 MEL cell line mm9 (part 2 of 2)
Species: Mus musculus
Database: Enrichr library ENCODE Histone Modifications 2015
Set type: genes marked by a histone modification in a cell type, from ChIP-seq
Resource: http://genome.ucsc.edu/ENCODE/downloads.html

Genes, continued:
Mirt1, Mis12, Mis18a, Mis18bp1, Miso1, Mitf, Mkln1, Mknk1, Mks1, Mlf2, Mlh3, Mlkl, Mlst8, Mlx, Mmaa, Mmab, Mmachc, Mmgt1, Mmp11, Mmp14, Mmut, Mnat1, Mob3a, Mocos, Mocs2,
Mok, Mon1a, Mon1b, Mospd1, Mospd3, Mpdu1, Mpg, Mphosph10, Mphosph9, Mpi, Mplkip, Mpnd, Mpp2, Mpp3, Mppe1, Mpv17, Mpz, Mpzl1, Mr1, Mre11a, Mrgbp, Mri1, Mrm2, Mrm3, Mrnip,
Mroh1, Mrpl14, Mrpl15, Mrpl2, Mrpl20, Mrpl21, Mrpl27, Mrpl3, Mrpl30, Mrpl32, Mrpl33, Mrpl35, Mrpl37, Mrpl39, Mrpl42, Mrpl43, Mrpl46, Mrpl48, Mrpl49, Mrpl51, Mrpl52, Mrpl57, Mrpl58, Mrpl9, Mrps10,
Mrps11, Mrps14, Mrps16, Mrps17, Mrps18c, Mrps23, Mrps25, Mrps26, Mrps27, Mrps31, Mrps5, Mrps6, Mrps7, Mrrf, Mrtfa, Mrtfb, Mrto4, Msh3, Msl1, Msmo1, Msrb1, Msrb2, Mst1r, Msto1, Mtap,
Mtcp1, Mterf2, Mterf4, Mtfr2, Mtg2, Mthfs, Mthfsd, Mtif2, Mtif3, Mtmr12, Mtmr2, Mtnap1, Mtor, Mtrex, Mtrf1, Mtrr, Mturn, Mtx1, Mtx3, Mul1, Mvb12a, Mvp, Mxd1, Mxra7, Mycbp,
Myd88, Myh9, Myl12a, Myl12b, Myl6, Myo19, Nmi, Myo6, Myzap, Naa20, Naa35, Naa38, Naaa, Nabp1, Nadsyn1, Nagk, Naglu, Nags, Naip2, Nans, Napepld, Napg, Nat10, Nat8f1, Nat8f4,
Naxd, Naxe, Nbeal1, Nbeal2, Nbr1, Ncapd2, Ncapd3, Ncapg, Ncapg2, Ncaph, Ncbp2, Ncbp2as2, Ncdn, Nceh1, Ncf1, Nck1, Nckap1, Nckap1l, Nckap5l, Nckipsd, Ncs1, Ncstn, Nde1, Ndfip1, Ndrg2,
Ndufa1, Ndufa10, Ndufa13, Ndufa2, Ndufa3, Ndufa5, Ndufaf1, Ndufaf3, Ndufaf6, Ndufaf8, Ndufb10, Ndufb5, Ndufb6, Ndufb7, Ndufs1, Ndufs2, Ndufs3, Ndufs6, Ndufs8, Ndufv1, Ndufv2, Nedd4l, Nedd8, Nek1, Nek3,
Nek4, Nek9, Nelfe, Nemf, Nemp1, Nemp2, Neurl1b, Neurl3, Nf1, Nfatc2ip, Nfe2l1, Nfkb1, Nfkbia, Nfs1, Nfu1, Nfxl1, Ngly1, Ngrn, Nhej1, Nherf1, Nhlrc3, Niban2, Nicn1, Ninj1, Nipa1,
Nipa2, Nipal1, Nipal3, Nipbl, Nipsnap1, Nipsnap2, Nisch, Nit1, Nkapl, Nkiras2, Nlrc4, Nmb, Nme4, Nme6, Nmral1, Nmt1, Nmt2, Nnt, Noazfp, Noc4l, Noct, Nod1, Nod2, Nol10, Nol6,
Nol8, Nono, Nop10, Nop16, Nop58, Nopchap1, Nos1ap, Nova1, Noxo1, Npat, Npc1, Cnp, Nprl2, Nprl3, Nqo1, Nr1h2, Nr1h3, Nr2c1, Nr2f6, Tec, Nr6a1, Nrbp1, Nrde2, Nrros, Nrtn,
Nsa2, Nsdhl, Nsfl1c, Nsl1, Nsmce2, Nsrp1, Nsun2, Nsun3, Nsun4, Nsun6, Nt5c, Nt5c3b, Nt5dc1, Nt5dc3, Nt5e, Nt5m, Ntan1, Ntaq1, Nthl1, Ntpcr, Nub1, Nubp1, Nubp2, Nubpl, Nucb2,
Nucks1, Nudcd2, Nudt1, Nudt13, Nudt14, Nudt16, Nudt17, Nudt18, Nudt19, Nudt21, Nudt8, Nuf2, Nufip1, Numb, Nup133, Nup188, Nup205, Nup37, Nup43, Nup85, Nup88, Nup93, Nupr1, Nupr2, Nusap1,
Nwd1, Oas1b, Oas2, Oas3, Oaz2, Obi1, Ocel1, Ociad2, Odad4, Odf2l, Ofd1, Oga, Ogdhl, Ogfod2, Ogfod3, Olfml2a, Opa3, Optn, Nrp, Orc1, Orc3, Orc5, Orc6, Ormdl1, Osbp2, Oser1,
Osgep, Osgepl1, Osgin1, Osgin2, Osm, Ostc, Otub1, Otud5, Otud7b, Ovca2, Oxa1l, Oxnad1, Oxsm, P2rx1, P2rx4, P2ry1, P2ry14, P2ry2, P3h1, P4hb, Pabpc4, Pacc1, Pacrgl, Pacs2, Paf1,
Pafah1b3, Paics, Paip2, Paip2b, Pak1ip1, Pak4, Pak6, Palb2, Palm, Papln, Papola, Papss2, Paqr4, Paqr5, Paqr7, Paqr8, Parail, Pard6a, Pard6g, Parn, Parp1, Parp10, Parp11, Parp14, Parp2,
Parp4, Parp9, Parpbp, Parvb, Patl1, Pawr, Pbdc1, Pbx4, Pcbp4, Pcca, Pccb, Pcdha8, Pcdhb18, Pcdhb21, Pcdhb22, Pced1a, Pcgf1, Pcgf6, Pcmt1, Pcnt, Pcnx4, Pcsk7, Pcyt1a, Pcyt2, Pdap1,
Pdcd10, Pdcd6, Pdcl3, Pde6d, Pde9a, Pdf, Pdgfb, Pdgfrb, Pdhb, Pdhx, Pdia6, Pdik1l, Pdk2, Pdlim7, Pdp1, Pdp2, Pdpr, Pdrg1, Pdss2, Pdxk, Pdxk-ps, Pdzd11, Pdzd4, Peak1, Pear1,
Peds1, Peg13, Pelo, Pepd, Per1, Per2, Pex10, Pex11g, Pex13, Pex14, Pex19, Pex26, Pex3, Pex5, Pex6, Pex7, Pfas, Pfdn2, Pfdn5, Pfkl, Pfn1, Pgap2, Pgap3, Pigf, Pgghg,
Pggt1b, Pgls, Pgm1, Pgm2, Pgpep1, Pgrmc1, Pgrmc2, Phactr4, Phax, Phb1, Phc1, Phc3, Phf19, Phf21b, Phka2, Phkg2, Phldb3, Phlpp1, Phlpp2, Phospho1, Phpt1, Phtf1os, Phykpl, Pick1, Pif1,
Piga, Pigb, Pigbos1, Pigc, Pign, Pigo, Pigt, Pigu, Pigw, Pigx, Pih1d1, Pik3ap1, Pik3c2a, Pik3c2b, Pik3c3, Pik3r3, Pik3r4, Pik3r5, Pim1, Pin1, Pin4, Pip5k1b, Pisd, Pitpnc1, Pja2,
Pkd1l3, Pkd2l2, Pkdrej, Pkp2, Pla2g15, Plaa, Platr4, Plau, Plcb2, Plcg1, Plcg2, Plcl2, Pld2, Pld6, Plek, Plek2, Plekha6, Plekhb2, Plekhh1, Plekhh3, Plekhm1, Plekhm2, Plekho2, Plgrkt, Plin2,
Plin3, Plk1, Plk3, Plk4, Plpp5, Plpp7, Pls3, Plscr3, Plxna3, Pmaip1, Pmm2, Pmpca, Pms1, Pms2, Pnkp, Pnma1, Pnpla2, Poc1a, Poc1b, Pofut2, Pogk, Poglut2, Polb, Pold2, Pold4,
Poldip2, Pole2, Pole3, Pole4, Polh, Poll, Polr1a, Polr1e, Polr1g, Polr1h, Polr1has, Polr2d, Polr2e, Polr2f, Polr2h, Polr2i, Polr2k, Polr3b, Polr3c, Polr3d, Polr3e, Polr3f, Polr3g, Polr3gl, Pomgnt1,
Pomk, Pomt1, Pon3, Pop1, Pop4, Pop5, Pop7, Pot1b, Pou4f1, Ppa1, Ppara, Ppard, Ppcdc, Ppcs, Ppdpf, Ppfibp1, Ppih, Ppil1, Ppil2, Ppil3, Ppil4, Ppm1j, Ppm1m, Ppme1, Ppp1r10,
Ppp1r12b, Ppp1r12c, Ppp1r14a, Ppp1r16a, Ppp1r1b, Ppp1r21, Ppp1r3f, Ppp2r1a, Ppp2r1b, Ppp2r2d, Ppp2r5d, Ppp3ca, Ppp3cc, Ppp6r1, Ppt1, Ppwd1, Pqbp1, Praf2, Prcc, Prcp, Prdx2, Prdx5, Prdx6, Prelid1, Prelid2,
Prep, Prim1, Prim2, Prkaa1, Prkag1, Prkag2, Prkcd, Prkci, Prkcsh, Prkn, Prkra, Prkrip1, Prkx, Prmt2, Prodh, Prokr1, Prorp, Pros1, Prpf18, Prpf3, Prpf31, Prpf40a, Prpf6, Prpsap1, Prr12,
Prr13, Prr14, Prr3, Prss41, Cap1, Prxl2a, Psenen, Psg16, Psma1, Psma7, Psmb2, Psmb6, Psmc4, Psmc5, Psmd10, Psmd12, Psmd13, Psmd2, Psmd4, Psmd6, Psme1, Psmg1, Psmg3, Pspc1, Psph,
Pstk, Pstpip2, Ptcd2, Ptcd3, Tep1, Ptger3, Ptges3l, Pgf, Ptgr2, Ptgr3, Ptma, Ptov1, Ptpa, Ptpdc1, Ptpn13, Ptpn18, Ptpn23, Ptpn3, Ptpn7, Ptprcap, Lars1, Ptrh1, Ptrh2, Pts, Pttg1,
Pttg1ip, Puf60, Pum3, Pura, Pwp2, Pxmp4, Pxn, Pxylp1, Pycr1, Pygb, Pygl, Pygo2, Pyroxd1, Pyroxd2, Qrsl1, Qser1, Qsox1, Qtgal, Qtrt2, R3hdm1, R3hdm4, Rab10os, Rab11a, Rab11fip1, Rab11fip5,
Rab15, Rab18, Rab1b, Rab22a, Rab24, Rab27a, Rab29, Rab30, Rab33b, Rab39a, Rab3d, Rab3ip, Rab42, Rab4b, Rab5c, Rab5if, Rab8b, Rabepk, Rabgap1, Rabggta, Rabif, Rabl2, Rabl3, Rac2, Rack1,
Rad1, Rad23b, Rad51ap1, Rad52, Rad54b, Rad54l2, Rad9a, Rad9b, Rala, Ralb, Ralgps1, Ramac, Ramp1, Ranbp10, Ranbp6, Rangrf, Rap1gds1, Rap2a, Rap2c, Rapgefl1, Rara, Rarg, Rars2, Rasa4, Rasal1,
Rasgef1a, Rasgrp2, Rasl10a, Rasl11a, Rasl11b, Rassf7, Rbak, Rbbp4, Rbbp5, Rbbp6, Rbfa, Rbis, Rbm11, Rbm12, Rbm12b1, Rbm12b2, Rbm22, Rbm26, Rbm34, Rbm3os, Rbm4, Rbm41, Rbm42, Rbm43, Rbm48,
Rbm4b, Rbm6, Rbm8a, Rbms2, Rbsn, Rcbtb1, Rdh12, Rdh13, Rec114, Reck, Recql, Reep6, Rela, Rell1, Renbp, Reps2, Rer1, Rere, Retreg3, Retsat, Rfc3, Rfc4, Rflnb, Rgcc, Rgl2,
Rgs1, Rgs10, Rgs12, Rgs18, Rgs19, Rgs2, Rhag, Rhbdd2, Rhd, Rheb, Rhob, Rhof, Rhoq, Rhov, Rhpn1, Ric8b, Rictor, Rida, Rigi, Rilpl2, Ring1, Riok1, Riok2, Riok3, Rmi1,
Rmi2, Rmnd1, Rmnd5b, Rnase6, Rnaseh2a, Rnaseh2b, Rnasel, Rnd1, Rnf10, Rnf111, Rnf113a1, Rnf114, Rnf126, Rnf135, Rnf139, Rnf141, Zfp36, Rnf169, Rnf17, Rnf215, Rnf227, Rnf24, Rnf31, Rnf34, Rnf40, Rnft1,
Rnh1, Rnmt, Rnpepl1, Rp2, Rpa3, Rpap1, Rpap3, Rpe, Rpf1, Rpl10, Rpl18a, Rpl22l1, Rpl36, Rpl7a, Rpl7l1, Rplp2, Rpp14, Rpp25l, Rpp30, Rpp40, Rpph1, Rps13, Rps2, Rps21, Rps25,
Rps27, Rps27a, Rps27l, Rps27rt, Rps28, Rps5, Rps6ka1, Rps6ka3, Rps6ka4, Rps6ka5, Rps6kb1, Rps6kb2, Rps6kc1, Rps6kl1, Rps9, Rptor, Rpusd3, Rpusd4, Rrbp1, Rrp12, Rrp36, Rrp8, Rrp9, Rsad1, Rsad2,
Rsl24d1, Rsph1, Rsph3b, Rsph9, Rspry1, Rsrc1, Rsrp1, Rsu1, Rtcb, Rtel1, Rtf2, Rtl5, Rtn4ip1, Rtn4rl1, Rtraf, Rubcn, Rubcnl, Rufy1, Runx3, Rwdd2b, Rwdd3, Rwdd4a, S100a10, S100a6, Saal1,
Samd1, Samd10, Samd14, Samm50, Sanbr, Sap30bp, Sars2, Sart3, Sass6, Saysd1, Sbno2, Sc5d, Scaf1, Scamp2, Scamp4, Scamp5, Scand1, Scarna2, Scfd1, Sclt1, Sco2, Scpep1, Scrn2, Sdad1, Sde2,
Sdf2, Sdha, Sdhaf1, Sdhaf2, Sdhaf4, Sdhc, Sec11a, Sec13, Sec14l2, Sec22a, Sec22c, Sec23b, Sec23ip, Sec24b, Sec61b, Sec61g, Secisbp2, Selenbp1, Selenoh, Selenok, Selenon, Selenoo, Sema4b, Senp2, Senp3,
Senp8, Sephs2, Septin11, Septin2, Serac1, Serf1, Sergef, Serpinb1a, Serpinb6a, Serpinb9, Serpinb9b, Sertad1, Sertad2, Sertad3, Setd1a, Setd2, Setd4, Setd6, Setd7, Setdb2, Setmar, Wbp4, Sf3b1, Sf3b2, Sf3b4,
Sf3b6, Sfi1, Sfr1, Sft2d2, Sfxn3, Sfxn4, Sfxn5, Sgf29, Sgms1os1, Sgo1, Sgsh, Sgta, Sh2b1, Sh2b3, Sh2d3c, Sh3bgrl3, Sh3bp1, Sh3bp5, Sh3glb2, Sh3rf1, Sh3yl1, Shank3, Shcbp1, Shcbp1l, Shisa5,
Shmt1, Shoc2, Shox2, Siah1b, Sigmar1, Sike1, Sin3a, Sipa1, Sipa1l1, Sir2l1, Siral2, Sirt2, Sirt4, Sirt6, Six2, Ska1, Ska2, Ska3, Skap2, Skic3, Skic8, Skp2, Slamf1, Slc10a3, Slc10a7,
Slc15a4, Slc16a13, Slc17a5, Slc18a1, Slc18a2, Slc20a1, Slc22a17, Slc22a21, Slc22a23, Slc22a4, Slc25a1, Slc25a12, Slc25a14, Slc25a16, Slc25a17, Slc25a26, Slc25a30, Slc25a32, Slc25a40, Slc25a44, Slc25a46, Slc25a53, Slc26a1, Slc29a2, Slc29a3,
Slc2a5, Slc2a6, Slc2a8, Slc31a1, Slc33a2, Slc35a4, Slc35b1, Slc35d1, Slc35d2, Slc35f6, Slc37a1, Nat2, Slc38a7, Slc38a9, Slc39a10, Slc39a13, Slc39a6, Slc39a9, Slc41a1, Slc41a3, Slc43a3, Slc46a1, Slc4a1ap, Slc4a8, Slc52a2,
Slc52a3, Slc5a3, Slc60a2-ps2, Slc61a1, Slc66a3, Slc6a8, Slc71a2, Slc7a11, Slc7a4, Slc7a6, Slc7a6os, Slc7a7, Slc7a8, Slc9a1, Slc9a6, Slc9a8, Slc9a9, Slc9b2, Slc9d1, Slf1, Slfn9, Slirp, Slx1b, Slx9, Smad4,
Smarcad1, Smarcal1, Smarcb1, Smarcc1, Smarcc2, Smarcd1, Smc2, Smdt1, Smg8, Smim11, Smim13, Smim30, Smim5, Smim7, Smkr1-ps, Smndc1, Smpdl3b, Smtnl2, Smu1, Smug1, Smurf1, Smyd2, Smyd3, Snap23, Snap29,
Snapc2, Snapc3, Snapc4, Snapc5, Snapin, Snd1, Snf8, Snhg17, Snhg7, Snhg8, Snhg9, Snora21, Snora24, Snora26, Snord104, Snord15a, Snord35a, Snord42b, Snord58b, Snord68, Snrnp200, Snrnp25, Snrnp27, Snrnp35, Snrnp40,
Snrnp48, Snrnp70, Snrpb2, Snrpc, Snrpd1, Snrpg, Snta1, Sntb2, Snx11, Snx13, Snx15, Snx17, Snx19, Snx22, Snx24, Snx4, Snx8, Acat2, Socs3, Son, Xdh, Sp100, Sp3os, Spa17, Spaar,
Spag1, Spag8, Spag9, Spart, Spata17, Spata2, Spata2l, Spata6l, Spata7, Spc24, Spdl1, Spdya, Spdyaos, Specc1, Spef1, Spg11, Spg7, Spice1, Spin1, Spin4, Spmip4, Spn, Spns3, Sppl2a, Sppl2b,
Sprtn, Spry4, Spryd3, Spryd4, Spsb2, Spsb3, Sptan1, Sptlc2, Sqle, Sqor, Srbd1, Srebf2, Srek1ip1, Srgap3, Srgn, Srp72, Srpk2, Srpra, Srrd, Srrm1, Srsf11, Srsf5, Ss18l1, Ssbp4, Ssh3,
Ssna1, Ssr2, Ssr4, St13, St3gal6, St6galnac4, St7l, Stab2, Stam2, Stambp, Stamos, Stap1, Stard10, Stard3nl, Stard5, Stat1, Stat2, Stau2, Stbd1, Steep1, Stk10, Stk26, Stk4, Stk40, Stn1,
Stoml2, Stox1, STRA13, Stradb, Strip2, Strn, Stub1, Stx11, Stx12, Stx17, Stx1a, Stx4a, Stx5a, Stx8, Stxbp2, Sugp1, Sugp2, Sugt1, Sult1c2, Sumf1, Supt20, Supt5, Supt6, Supv3l1, Surf1,
Surf2, Surf6, Susd1, Suv39h2, Sv2a, Svip, Swsap1, Syce2, Syf2, Syk, Syn1, Sync, Syne3, Syngr1, Synj1, Syt14, Syvn1, T2, Tacc1, Tacc3, Taf1, Taf1b, Taf2, Taf3, Taf5,
Taf5l, Taf7, Taf8, Tagap1, Taldo1, Tamalin, Taok3, Tap1, Tap2, Tapbpl, Tarbp2, Tars1, Tars3, Tasl, Tatdn2, Tbc1d1, Tbc1d13, Tbc1d15, Tbc1d16, Tbc1d22b, Tbc1d9b, Tbcb, Tbccd1, Tbce, Tbck,
Tbl2, Tbl3, Tbrg1, Tbrg3, Tbrg4, Tcea2, Tceal9, Tceanc, Tcf19, Tcf25, Tcn2, Tcp1, Tctn1, Tctn3, Tdrd5, Tdrd9, Tead3, Tecpr2, Tefm, Ten1, Tent4a, Tepsin, Terc, Terf1, Tert,
Tesk2, Tex2, Tex22, Tex9, Tfam, Tfb1m, Tfb2m, Tfdp1, Tfe3, Tfg, Tfip11, Tfpt, Tgds, Tgfbr1, Tgfbrap1, Tgm1, Tgm2, Tgoln1, Thada, Thap1, Thap12, Them4, Themis2, Thg1l, Thnsl1,
Thoc2, Thoc3, Thoc5, Thoc6, Thsd1, Thtpa, Tia1, Tial1, Ticam1, Tigar, Tigit, Timeless, Timm10, Timm10b, Timm17b, Timm22, Timm29, Timm44, Timm50, Timm9, Tirap, Tlcd5, Tle2, Tle3, Tle6,
Tlk2, Tlnrd1, Tlr3, Tlr5, Tm9sf4, Tma7, Tmbim4, Tmcc1, Tmcc2, Tmco1, Tmco4, Tmed1, Tmed3, Tmed4, Tmed5, Tmed7, Tmem101, Tmem106a, Tmem106c, Tmem107, Tmem109, Tmem116, Tmem120a, Tmem121, Tmem126a,
Tmem126b, Tmem127, Tmem128, Tmem134, Tmem141, Tmem147, Tmem14a, Tmem151b, Tmem158, Tmem160, Tmem161a, Tmem164, Tmem167, Tmem170b, Tmem179b, Tmem18, Tmem183a, Tmem184b, Tmem184c, Tmem185b, Tmem186, Tmem205, Tmem208, Tmem209, Tmem217,
Tmem218, Tmem220, Tmem221, Tmem229b, Tmem231, Tmem232, Tmem234, Tmem237, Tmem242, Tmem243, Tmem256, Tmem260, Tmem33, Tmem38b, Tmem39b, Tmem41b, Tmem42, Tmem43, Tmem44, Tmem52, Tmem53, Tmem62, Tmem63b, Tmem64, Tmem67,
Tmem69, Tmem70, Tmem71, Tmem9, Tmem94, Tmem9b, Tmt1a, Tmtc3, Tmub1, Tmub2, Tmx3, Tnfaip1, Tnfaip2, Tnfaip8l1, Tnfrsf10b, Tnfrsf12a, Tnfrsf13c, Tnfrsf18, Tnfrsf22, Tnfsf10, Tnfsf9, Tnip2, Tnk2, Tnpo3, Tnrc6a,
Tnrc6b, Tnrc6c, Toe1, Tom1, Tom1l1, Tomm34, Tomm40l, Tomm6, Tonsl, Top1mt, Top2b, Top3a, Topors, Tor1aip1, Tor1b, Lcp1, Tpcn1, Tpcn2, Tpd52l2, Tpgs2, Tpp1, Tpra1, Tprg1l, Tprkb, Tradd,
Traf5, Trafd1, Trak2, Tram2, Trappc1, Trappc10, Trappc11, Trappc2b, Trappc3, Trappc6a, Trappc8, Trdmt1, Treml2, Trex1, Triap1, Trib1, Trim11, Trim14, Trim21, Trim26, Trim30a, Trim32, Trim34a, Trim41, Trim56,
Trim7, Triobp, Trip12, Trip4, Trmt10b, Trmt10c, Trmt112, Trmt1l, Trmt2a, Trmt44, Trmt5, Trmt6, Trmt61a, Trnau1ap, Troap, Trp53bp1, Trp53cor1, Trp53inp1, Trp53rkb, Trpc1, Trpm4, Trrap, Trub2, Tsc2, Tsen34,
Tsku, Tsn, Tspan14, Tspan15, Tspan31, Tspan8, Tspyl2, Tspyl3, Tsr1, Tstd3, Ttk, Ttc12, Ttc13, Ttc17, Ttc19, Ttc27, Ttc38, Ttc39b, Ttc7, Ttll13, Ttll4, Ttll5, Ttll6, Ttll9, Ttpal,
Ttyh3, Tuba1a, Tubb2a, Tubb2b, Tubb3, Tubd1, Tube1, Tubgcp3, Tubgcp6, Tufm, Tug1, Tulp3, Tusc1, Tut1, Tvp23b, Twnk, Txlna, Txlnb, Txlng, Txn1, Txnrd2, Txnrd3, Tyk2, Tyw2, Tyw3,
Tzmp1, U05342, U2af2, U2surp, Uba6, Uba7, Ubac2, Ubald1, Ubap1, Ubap2, Ubash3a, Ubash3b, Ube2d-ps, Ube2d1, Ube2f, Ube2j1, Ube2q1, Ube2r2, Ube2s, Ube2t, Ube2v1, Ube3d, Ube4a, Ubfd1, Ubl7,
Ubn1, Ubn2, Ubqln2, Ubtd2, Ubxn1, Ubxn7, Ubxn8, Uchl5, Uckl1, Ufd1, Ufsp1, Ulk1, Umps, Unk, Upf2, Upf3a, Upp1, Uqcc1, Uqcc2, Uqcc5, Uqcr10, Uqcr11, Uqcrb, Uqcrfs1, Uqcrq,
Urm1, Uros, Usf1, Usf2, Uso1, Usp18, Usp27x, Usp28, Usp3, Usp34, Usp4, Usp40, Usp5, Usp53, Utp20, Utp25, Utp3, Utp6, Uvssa, Uxs1, Uxt, Vac14, Vamp4, Vamp8, Vangl2,
Vash1, Vav2, Vax2, Vcf2, Vcl, Vdac1, Vezt, Vkorc1, Vma12, Vma22, Vmp1, Vps26a, Vps26b, Vps26c, Vps28, Vps29, Vps35, Vps37a, Vps37c, Vps37d, Vps41, Vps4a, Blm, Vps51, Vps53,
Vps9d1, Vrk3, Vta1, Vti1b, Vwa1, Vwa8, Wars1, Was, Wasf1, Washc1, Washc3, Washc5, Wasl, Wbp1, Wdfy2, Wdfy3, Wdr1, Wdr31, Wdr33, Wdr38, Wdr41, Wdr45, Wdr46, Wdr54, Wdr55,
Wdr59, Wdr6, Wdr89, Wdr90, Wdr91, Wdsub1, Whamm, Whr1, Wipi1, Wipi2, Wiz, Wnk4, Wrap73, Wsb1, Wwc2, Wwox, Xab2, Xaf1, Xkr8, Xlr3a, Xlr3c, Xpa, Xpnpep3, Xpo1, Xpo5,
Xpo7, Xrcc1, Xrcc2, Rad51, Xrcc3, Xrcc5, Xrn2, Yaf2, Yars1, Ydjc, Yeats4, Yif1a, Yif1b, Yipf1, Yju2, Yju2b, Ykt6, Ypel1, Yrdc, Ythdc1, Ythdc2, Ywhaq, Zbtb12, Zbtb14, Zbtb17, Zbtb21,
Zbtb22, Zbtb25, Zbtb26, Zbtb3, Zbtb32, Zbtb39, Zbtb40, Zbtb44, Zbtb45, Zbtb46, Zbtb8a, Zbtb9, Zc2hc1a, Zc3h11a, Zc3h12a, Zc3h12c, Zc3h18, Zc3h3, Zc3h8, Zc3hav1l, Zc3hc1, Zcchc10, Zcchc17, Zcchc7, Zdhhc1,
Zdhhc14, Zdhhc16, Zdhhc2, Zdhhc20, Zdhhc3, Zdhhc4, Zdhhc6, Zdhhc8, Zdhhc9, Zeb1os1, Zeb2, Zer1, Zfand2b, Zfand3, Zfat, Zfhx2, Zfp1, Zfp1004, Zfp1008, Zfp106, Zfp113, Zfp119a, Zfp128, Zfp13, Zfp142,
Zfp146, Zfp169, Zfp182, Zfp184, Zfp213, Zfp229, Zfp235, Zfp239, Zfp248, Zfp251, Zfp260, Zfp267, Zfp27, Zfp275, Zfp276, Zfp277, Zfp28, Zfp3, Zfp316, Zfp319, Zfp322a, Zfp324, Zfp329, Zfp345, Zfp358,
Zfp382, Zfp383, Zfp389, Zfp395, Zfp40, Zfp407, Zfp408, Zfp410, Zfp414, Zfp418, Zfp426, Zfp438, Zfp446, Zfp455, Zfp456, Zfp457, Zfp458, Zfp472, Zfp473, Zfp51, Zfp518a, Zfp52, Zfp523, Zfp53, Zfp54,
Zfp560, Zfp563, Zfp566, Zfp568, Zfp580, Zfp59, Zfp593, Zfp595, Zfp599, Zfp60, Zfp606, Zfp607a, Zfp607b, Zfp609, Zfp619, Zfp62, Zfp637, Zfp64, Zfp647, Zfp653, Zfp661, Zfp672, Zfp688, Zfp689, Zfp696,
Zfp712, Zfp729a, Zfp738, Zfp746, Zfp747, Zfp747l1, Zfp748, Zfp758, Zfp760, Zfp763, Zfp764, Zfp764l1, Zfp770, Zfp771, Zfp780b, Zfp784, Zfp788, Zfp790, Zfp809, Zfp821, Zfp85, Zfp850, Zfp865, Zfp866, Zfp868,
Zfp871, Zfp873, Zfp874a, Zfp882, Zfp9, Zfp91, Zfp932, Zfp933, Zfp934, Zfp935, Zfp939, Zfp94, Zfp940, Zfp943, Zfp944, Zfp945, Zfp948, Zfp949, Zfp953, Zfp954, Zfp958, Zfp961, Zfp963, Zfp974, Zfp983,
Zfp984, Zfp994, Zfr, Zfr2, Zfyve1, Zfyve16, Zfyve27, Zgrf1, Zkscan5, Zkscan6, Zkscan8, Zmat2, Zmat3, Zmym2, Zmynd12, Znhit3, Znrd2, Zpbp, Zpbp2, Zpr1, Zscan12, Zscan26, Zscan29, Zswim7, Zswim9,
Zup1, Zwint, Zyx, Zzef1
